Organism: Mus musculus
Source: Mouse Genome Informatics, Mammalian Phenotype annotations of single-gene genotypes

Genes whose perturbation gives this phenotype (65):
- B4gat1 (beta-1,4-glucuronyltransferase 1): B4gat1<tm1.1(KOMP)Vlcg>/B4gat1<tm1.1(KOMP)Vlcg>
- Tpk1 (thiamine pyrophosphokinase): Tpk1<em1(IMPC)J>/Tpk1<em1(IMPC)J>
- Trit1 (tRNA isopentenyltransferase 1): Trit1<tm1.1(KOMP)Vlcg>/Trit1<tm1.1(KOMP)Vlcg>
- Nars2 (asparaginyl-tRNA synthetase 2 (mitochondrial)(putative)): Nars2<em1(IMPC)J>/Nars2<em1(IMPC)J>
- Mrps22 (mitochondrial ribosomal protein S22): Mrps22<tm1.1(KOMP)Vlcg>/Mrps22<tm1.1(KOMP)Vlcg> PMID:32376682
- Clpx (caseinolytic mitochondrial matrix peptidase chaperone subunit): Clpx<tm1.1(KOMP)Vlcg>/Clpx<tm1.1(KOMP)Vlcg>
- Ap2s1 (adaptor-related protein complex 2, sigma 1 subunit): Ap2s1<em1(IMPC)Tcp>/Ap2s1<em1(IMPC)Tcp>
- Wnt3 (WNT family member 3): Wnt3<tm1Brd>/Wnt3<tm1Brd> PMID:10431240
- 2310011J03Rik (RIKEN cDNA 2310011J03 gene): 2310011J03Rik<em1(IMPC)Mbp>/2310011J03Rik<em1(IMPC)Mbp>
- Nsd1 (nuclear receptor-binding SET-domain protein 1): Nsd1<tm1.1Pcn>/Nsd1<tm1.1Pcn> PMID:12805229
- Mtpap (mitochondrial poly(A) polymerase): Mtpap<tm1.1(KOMP)Vlcg>/Mtpap<tm1.1(KOMP)Vlcg>
- Fgf8 (fibroblast growth factor 8): Fgf8<tm1.2Mrt>/Fgf8<tm1.2Mrt> PMID:10421635; Fgf8<tm1.4Mrt>/Fgf8<tm1.4Mrt> PMID:10421635; Fgf8<tm1.2Mrt>/Fgf8<tm1.4Mrt> PMID:10421635; 1 more
- Mixl1 (Mix paired-like homeobox): Mixl1<tm1Robb>/Mixl1<tm1Robb> PMID:12117810; Mixl1<tm1.1Robb>/Mixl1<tm1.1Robb> PMID:12117810
- Casc3 (exon junction complex subunit): Casc3<tm1.1(KOMP)Vlcg>/Casc3<tm1.1(KOMP)Vlcg>
- Eipr1 (EARP complex and GARP complex interacting protein 1): Eipr1<em1(IMPC)J>/Eipr1<em1(IMPC)J>
- Mrps18c (mitochondrial ribosomal protein S18C): Mrps18c<tm1.1(KOMP)Vlcg>/Mrps18c<tm1.1(KOMP)Vlcg> PMID:32376682
- Ndufa11 (NADH:ubiquinone oxidoreductase subunit A11): Ndufa11<em1(IMPC)Bay>/Ndufa11<em1(IMPC)Bay>
- Hars2 (histidyl-tRNA synthetase 2): Hars2<em1(IMPC)J>/Hars2<em1(IMPC)J>
- Bcs1l (BCS1 homolog, ubiquinol-cytochrome c reductase complex chaperone): Bcs1l<tm1.1(KOMP)Vlcg>/Bcs1l<tm1.1(KOMP)Vlcg>
- Ylpm1 (YLP motif containing 1): Ylpm1<tm1b(KOMP)Wtsi>/Ylpm1<tm1b(KOMP)Wtsi>
- Hlcs (holocarboxylase synthetase (biotin- [propriony-Coenzyme A-carboxylase (ATP-hydrolysing)] ligase)): Hlcs<em1(IMPC)J>/Hlcs<em1(IMPC)J>
- Eomes (eomesodermin): Eomes<tm1Apr>/Eomes<tm1Apr> PMID:10716450
- Rps6ka6 (ribosomal protein S6 kinase A6): Rps6ka6<Gt(RRS057)Byg>/Y
- Taf13 (TATA-box binding protein associated factor 13): Taf13<em1(IMPC)J>/Taf13<em1(IMPC)J> PMID:38593904
- Ndufa9 (NADH:ubiquinone oxidoreductase subunit A9): Ndufa9<em1(IMPC)J>/Ndufa9<em1(IMPC)J>
- Sdhaf2 (succinate dehydrogenase complex assembly factor 2): Sdhaf2<em1(IMPC)J>/Sdhaf2<em1(IMPC)J>
- Ipo11 (importin 11): Ipo11<tm1.1(KOMP)Vlcg>/Ipo11<tm1.1(KOMP)Vlcg>
- Ccdc59 (coiled-coil domain containing 59): Ccdc59<em1(IMPC)J>/Ccdc59<em1(IMPC)J>
- Nodal (nodal growth differentiation factor): Nodal<tm1Mku>/Nodal<tm1.1Mku> PMID:11311163
- Pofut2 (protein O-fucosyltransferase 2): Pofut2<Gt(RST434)Byg>/Pofut2<Gt(RST434)Byg> PMID:20637190
- Washc4 (WASH complex subunit 4): Washc4<em1(IMPC)J>/Washc4<em1(IMPC)J>
- Foxh1 (forkhead box H1): Foxh1<tm1Jlw>/Foxh1<tm1Jlw> PMID:11358869
- Htt (huntingtin): Htt<tm1Mem>/Htt<tm1Mem> PMID:7618107
- Ddx59 (DEAD box helicase 59): Ddx59<em1(IMPC)J>/Ddx59<em1(IMPC)J>
- Isca1 (iron-sulfur cluster assembly 1): Isca1<tm1b(KOMP)Wtsi>/Isca1<tm1b(KOMP)Wtsi>
- Actr8 (ARP8 actin-related protein 8): Actr8<tm1.1(KOMP)Vlcg>/Actr8<tm1.1(KOMP)Vlcg>
- Tomm70a (translocase of outer mitochondrial membrane 70A): Tomm70a<em1(IMPC)J>/Tomm70a<em1(IMPC)J>
- Zic3 (zinc finger protein of the cerebellum 3): Zic3<tm1Bca>/Zic3<tm1Bca> PMID:16397896; Zic3<tm1Bca>/Y PMID:16397896
- Ska2 (spindle and kinetochore associated complex subunit 2): Ska2<tm1b(KOMP)Wtsi>/Ska2<tm1b(KOMP)Wtsi>
- Fastkd5 (FAST kinase domains 5): Fastkd5<tm1.1(KOMP)Vlcg>/Fastkd5<tm1.1(KOMP)Vlcg>
- Sall4 (spalt like transcription factor 4): Sall4<Gt(W097E01)Flo>/Sall4<Gt(W097E01)Flo> PMID:18781635
- Glrx3 (glutaredoxin 3): Glrx3<tm1.1(KOMP)Vlcg>/Glrx3<tm1.1(KOMP)Vlcg>
- Foxa2 (forkhead box A2): Foxa2<tm1Jrt>/Foxa2<tm1Jrt> PMID:8069909; Foxa2<tm1Jrt>/Foxa2<tm1Jrt> PMID:11291865; Foxa2<tm1Dnl>/Foxa2<tm1Dnl> PMID:8069910
- Strn3 (striatin, calmodulin binding protein 3): Strn3<tm1b(KOMP)Wtsi>/Strn3<tm1b(KOMP)Wtsi>
- Cenpo (centromere protein O): Cenpo<tm1b(KOMP)Mbp>/Cenpo<tm1b(KOMP)Mbp>
- T (brachyury, T-box transcription factor T): T<Wis>/T<Wis> PMID:8293872
- Mtx2 (metaxin 2): Mtx2<em1(IMPC)J>/Mtx2<em1(IMPC)J>
- Ndufs8 (NADH:ubiquinone oxidoreductase core subunit S8): Ndufs8<em1(IMPC)J>/Ndufs8<em1(IMPC)J>
- Amn (amnionless): Amn<amn>/Amn<amn> PMID:8660894; Amn<amn>/Amn<amn> PMID:9851841
- Lefty2 (left-right determination factor 2): Lefty2<tm1Hmd>/Lefty2<tm1Hmd> PMID:10518210
- Borcs6 (BLOC-1 related complex subunit 6): Borcs6<tm1.1(KOMP)Vlcg>/Borcs6<tm1.1(KOMP)Vlcg>
- Rab11a (RAB11A, member RAS oncogene family): Rab11a<tm1b(KOMP)Wtsi>/Rab11a<tm1b(KOMP)Wtsi>
- Mob4 (MOB family member 4, phocein): Mob4<em1(IMPC)J>/Mob4<em1(IMPC)J>
- Smad2 (SMAD family member 2): Smad2<tm1Rob>/Smad2<tm1Rob> PMID:9529255
- Timm22 (translocase of inner mitochondrial membrane 22): Timm22<tm1b(KOMP)Wtsi>/Timm22<tm1b(KOMP)Wtsi>
- Sptssa (serine palmitoyltransferase, small subunit A): Sptssa<tm1b(KOMP)Wtsi>/Sptssa<tm1b(KOMP)Wtsi>
- Mrpl22 (mitochondrial ribosomal protein L22): Mrpl22<tm1b(KOMP)Mbp>/Mrpl22<tm1b(KOMP)Mbp> PMID:32376682
- Mars2 (methionine-tRNA synthetase 2 (mitochondrial)): Mars2<tm1.1(KOMP)Vlcg>/Mars2<tm1.1(KOMP)Vlcg>
- Ube2m (ubiquitin-conjugating enzyme E2M): Ube2m<tm1.1(KOMP)Wtsi>/Ube2m<tm1.1(KOMP)Wtsi>
- Dolk (dolichol kinase): Dolk<em1(IMPC)J>/Dolk<em1(IMPC)J>
- Wdr25 (WD repeat domain 25): Wdr25<em1(IMPC)J>/Wdr25<em1(IMPC)J>
- Elof1 (ELF1 homolog, elongation factor 1): Elof1<tm1.1(KOMP)Vlcg>/Elof1<tm1.1(KOMP)Vlcg> PMID:31276560
- Mrpl44 (mitochondrial ribosomal protein L44): Mrpl44<em1(IMPC)J>/Mrpl44<em1(IMPC)J> PMID:32376682
- Pkm (pyruvate kinase, muscle): Pkm<em1(IMPC)Bay>/Pkm<em1(IMPC)Bay>
- Mrpl3 (mitochondrial ribosomal protein L3): Mrpl3<em1(IMPC)J>/Mrpl3<em1(IMPC)J> PMID:32376682

Phenotype: absent primitive node
absence of the regional thickening of cells at the rostral tip of the vertebrate primitive streak through which gastrulating cells migrate anteriorally to form tissues in the future head and neck; this region organizes the formation of the three embryonic layers and establishes the longitudinal axis and the polarity of the embryo
Identifier: MP:0009331
Synonyms: absent embryonic node; absent primitive knot; absent prochordal knot
Parent terms: is a abnormal primitive node morphology
